Organism: Mus musculus
Source: Gene Ontology annotations (part 2 of 2)
Aspect: biological process
Further genes annotated only to more specific terms: 962
Evidence codes: IBA biological aspect of ancestor; IC inferred by curator; IDA direct assay; IEA electronic annotation; IGI genetic interaction; IMP mutant phenotype; IPI physical interaction; ISA sequence alignment; ISO sequence orthology; ISS sequence or structural similarity; NAS non-traceable author statement; TAS traceable author statement

Genes annotated directly, continued:
- Atf4: involved in, IDA PMID:21768648; ISS; IEA; ISO
- Supt7l: involved in, NAS PMID:18206972
- Taf6: involved in, NAS PMID:18206972
- Igf1r: involved in, IGI with Insr PMID:23300479
- Irf4: involved in, IGI with Spi1 (has input Itgax; occurs in myeloid dendritic cell) PMID:28338898; IDA (occurs in myeloid dendritic cell; has input Aldh1a2) PMID:30413670; ISS; IEA; 1 more
- Wt1: involved in, IMP PMID:11912180; IDA PMID:17537799; IMP (has input Ccdc182; has input Sprr2d) PMID:19301398; IDA PMID:8530339; 3 more
- Nfya: acts upstream of or within, IDA PMID:12730328; IDA PMID:15601870 | involved in, IMP PMID:24030830
- Elf4 (E74 like ETS transcription factor 4): involved in, IDA PMID:12387738; IEA; ISO
- Sfr1: involved in, ISS; IBA; ISO
- Il6: acts upstream of or within, IDA PMID:1373998 | involved in, ISO
- Kpnb1: acts upstream of or within, ISO
- Trrap: involved in, NAS PMID:18206972; NAS PMID:27153538
- Dlx5: involved in, IDA PMID:15383550; IEA; ISO
- Lef1: acts upstream of or within, IDA PMID:10631168; IMP PMID:10933391; IMP PMID:30659184 | involved in, ISO
- Wnt7a: involved in, IDA PMID:12937339; IEA; ISO
- Tada3: involved in, NAS PMID:18206972; IEA; ISO
- Lhx5: involved in, IGI with Lhx1 PMID:17166926
- Ep300: acts upstream of or within, IDA PMID:15100295 | involved in, IDA PMID:19828133; ISO; IEA; ISS PMID:15261140
- Mecp2: acts upstream of or within, IDA PMID:18511691
- Epc2: involved in, NAS PMID:27153538
- Grem1: involved in, IDA PMID:17522159
- Pou2f2: acts upstream of or within, IDA PMID:11937630
- Spen: acts upstream of or within, IDA PMID:10451362
- Nkx3-1: acts upstream of or within, IDA PMID:10993896 | involved in, IEA; ISO
- Rybp: involved in, IEA; ISS; ISO
- Foxi1: involved in, IDA PMID:16159312
- Id2: involved in, IDA (has input Hes1) PMID:17681138
- Sertad2: acts upstream of or within, IDA PMID:11331592; IDA PMID:16098148
- Fgf9: involved in, TAS PMID:20299672
- Foxj1: involved in, IMP PMID:27914912; IMP PMID:28666954
- Smad2: acts upstream of or within, IDA PMID:15282343 | involved in, IMP PMID:14691138; IEA; ISO
- Irf1 (interferon regulatory factor 1): acts upstream of or within, IDA PMID:14568984 | involved in, IMP PMID:20308629; IEA; ISO
- Etv5 (ets variant 5): acts upstream of or within, IDA PMID:15466854 | involved in, IEA
- Mycn: involved in, IDA PMID:17357786; IEA; ISO
- Hivep3: acts upstream of or within, ISO PMID:15790681
- Taf6l: involved in, NAS PMID:18206972
- Rrn3: acts upstream of or within, IDA PMID:8413268
- Kansl1: involved in, NAS PMID:24842875
- Smarcd3: acts upstream of or within, IDA PMID:15525990 | involved in, IEA; ISO
- Zic2: involved in, IDA PMID:15465018; IDA PMID:20676059
- Trim28: acts upstream of or within, IDA PMID:11331592 | involved in, IDA PMID:17273560
- Stat3: acts upstream of or within, IDA PMID:11579100 | involved in, IDA PMID:23401489; IMP PMID:28065600; IEA; ISO
- Fgf23: involved in, IDA PMID:17086194
- Irf7: involved in, IMP PMID:27129230; ISS; IEA; ISO
- Tfap2d: acts upstream of or within, IDA PMID:11522791
- Atxn7: involved in, NAS PMID:18206972
- Six4: acts upstream of or within, IDA PMID:14966291 | involved in, IDA PMID:15955062; IMP PMID:17300925; IMP PMID:17592144; IDA PMID:19962975; 1 more
- Rgmb: involved in, IDA PMID:15671031
- Alx1 (ALX homeobox 1): involved in, ISS; ISO; IEA
- Acvrl1: involved in, IMP PMID:20406889; IEA; ISO
- E2f1 (E2F transcription factor 1): acts upstream of or within, IDA PMID:11331592; IDA PMID:12893818; IDA PMID:15722552 | involved in, IEA; ISO
- Kdm7a: involved in, IMP PMID:20194436
- Dcp1a: acts upstream of or within, ISA PMID:11836524
- Tbx1: acts upstream of or within, IDA PMID:15175244; IDA PMID:15703190; IDA PMID:15843409; IDA PMID:16684884 | involved in, IEA; ISO
- Rel: acts upstream of or within, IDA PMID:14568984
- Zfp287: acts upstream of or within, IDA PMID:11093124
- Ovol2: acts upstream of or within, IDA PMID:15225875
- Brd8: involved in, NAS PMID:27153538
- Erbb4: involved in, IMP PMID:16837552; IEA; ISO
- Myc: involved in, IDA PMID:20434984; ISS; ISO
- Kat5: involved in, NAS PMID:27153538; ISS; IEA; ISO
- Nr1h4: acts upstream of or within, IDA (has input Pla2g12b) PMID:27471003; ISO (has input Pla2g12b) PMID:27471003
- Ret: involved in, IMP PMID:17047028
- Zbtb17: acts upstream of or within, IDA PMID:18045875 | involved in, IEA
- Nr5a2: involved in, IDA PMID:30555544; ISO
- Fosl2: involved in, IDA PMID:22585681; ISO
- Rbpj: acts upstream of or within, ISO PMID:11741889 | involved in, ISO; IEA
- Pax5: involved in, TAS PMID:11799127; IEA
- Men1: acts upstream of or within, IDA PMID:14992727
- Mcidas: involved in, IEA; ISO (has input Zfta) PMID:35087169
- Tada2b: involved in, NAS PMID:18206972
- Sertad3: acts upstream of or within, IDA PMID:16098148 | involved in, IBA
- Pax2 (paired box 2): involved in, IMP PMID:12435636; IGI with Pax8 PMID:16319112; IMP PMID:16368682; IMP PMID:16735463; 8 more
- Ruvbl2: involved in, NAS PMID:27153538; IEA; ISO
- Hnf4g: acts upstream of or within, IDA PMID:10786614 | involved in, IEA
- Nfyc: acts upstream of or within, IDA PMID:15601870
- Klf2 (Kruppel-like transcription factor 2 (lung)): acts upstream of or within, IDA PMID:7565748 | involved in, ISO; IEA
- Nos1: involved in, IMP PMID:16427017
- Npas4: acts upstream of or within, IDA PMID:15363889 | involved in, IMP PMID:18815592; IMP PMID:22194569
- Actb: involved in, NAS PMID:27153538
- Kansl3: involved in, NAS PMID:24842875
- Fbxw11: involved in, IMP PMID:18782782
- Agtr2: involved in, IMP PMID:15153556; IMP PMID:18607644
- Ptch1: involved in, IMP PMID:24548465
- Myf6: acts upstream of or within, IMP PMID:7720708
- Tbx5: acts upstream of or within, IDA PMID:11555635; IDA PMID:11572777; IDA PMID:12490567; IDA PMID:14978031; 1 more | involved in, IEA; ISS; ISO
- Bmal2: involved in, IDA PMID:19605937; IDA PMID:25961797; IEA; ISO
- Nfe2l2: acts upstream of or within, IDA PMID:14517290; IGI with Keap1 PMID:15087497; IDA PMID:15870285 | involved in, IEA; ISO
- Wnt1: acts upstream of or within, IDA PMID:9356179 | involved in, IDA PMID:12937339; IEA; ISO
- Taf5: involved in, NAS PMID:18206972
- Nanog (Nanog homeobox): involved in, IDA PMID:18957414; IMP PMID:20937355
- Zfp541: involved in, IMP PMID:35341968
- Hnrnpab (heterogeneous nuclear ribonucleoprotein A/B): involved in, IDA PMID:17273560
- Crebbp: acts upstream of or within, IDA PMID:15464984; IDA PMID:15509593; IDA PMID:16145670 | involved in, IDA PMID:10733899; ISS; ISO
- Rora: involved in, IDA PMID:21628546; IDA PMID:23723244; IEA; ISO
- Ing3: involved in, NAS PMID:27153538
- Trp73: acts upstream of or within, IDA PMID:16044147; ISO PMID:15678106 | involved in, ISO
- Gli1: acts upstream of or within, IDA PMID:15614767; IDA PMID:16936075 | involved in, IDA PMID:16254602; IMP PMID:17035233; IEA; ISO
- Kansl2: involved in, NAS PMID:24842875
- Egr2: involved in, IDA PMID:11823429; IDA PMID:17938205

Genes annotated directly: involved in, ISO (62):
- Picalm (phosphatidylinositol binding clathrin assembly protein)
- Arhgef11 (Rho guanine nucleotide exchange factor 11)
- Tlr4 (toll-like receptor 4)
- Mycs (myc-like oncogene, s-myc protein)
- Gtf2h1 (general transcription factor II H, polypeptide 1)
- Nek4 (NIMA (never in mitosis gene a)-related expressed kinase 4)
- Fubp3 (far upstream element (FUSE) binding protein 3)
- Ghrh (growth hormone releasing hormone)
- Mapk1 (mitogen-activated protein kinase 1)
- Blm (Bloom syndrome, RecQ like helicase)
- Nr1h2 (nuclear receptor subfamily 1, group H, member 2)
- Map3k1 (mitogen-activated protein kinase kinase kinase 1)
- Creb3 (cAMP responsive element binding protein 3)
- Xrcc6 (X-ray repair cross complementing 6)
- Cdkn2a (cyclin dependent kinase inhibitor 2A)
- Fzd7 (frizzled class receptor 7)
- Casz1 (castor zinc finger 1)
- Nolc1 (nucleolar and coiled-body phosphoprotein 1)
- Asph (aspartate-beta-hydroxylase)
- Agt (angiotensinogen)
- Tsg101 (tumor susceptibility gene 101)
- Mapk9 (mitogen-activated protein kinase 9)
- Bloc1s2 (biogenesis of lysosomal organelles complex-1, subunit 2)
- Cd4 (CD4 antigen)
- Uchl5 (ubiquitin carboxyl-terminal esterase L5)
- Apbb1 (amyloid beta precursor protein binding family B member 1)
- Srebf2 (sterol regulatory element binding factor 2)
- Trim44 (tripartite motif-containing 44)
- Nfatc3 (nuclear factor of activated T cells, cytoplasmic, calcineurin dependent 3)
- Cdkn1c (cyclin dependent kinase inhibitor 1C)
- Esrra (estrogen related receptor, alpha)
- Tfap4 (transcription factor AP4)
- Zbtb16 (zinc finger and BTB domain containing 16)
- Tox3 (TOX high mobility group box family member 3)
- Actr5 (ARP5 actin-related protein 5)
- Cd74 (CD74 antigen (invariant polypeptide of major histocompatibility complex, class II antigen-associated))
- Hmga2 (high mobility group AT-hook 2)
- Rfc1 (replication factor C (activator 1) 1)
- Vhl (von Hippel-Lindau tumor suppressor)
- Naa15 (N(alpha)-acetyltransferase 15, NatA auxiliary subunit)
- Atad2 (ATPase family, AAA domain containing 2)
- Aatf (apoptosis antagonizing transcription factor)
- Fosl1 (fos-like antigen 1)
- Sry (sex determining region of Chr Y)
- Cdh1 (cadherin 1)
- Map2k2 (mitogen-activated protein kinase kinase 2)
- Lrp6 (low density lipoprotein receptor-related protein 6)
- Rbmx (RNA binding motif protein, X chromosome)
- Psmc3ip (proteasome (prosome, macropain) 26S subunit, ATPase 3, interacting protein)
- Ube2i (ubiquitin-conjugating enzyme E2I)
- Smarca2 (SWI/SNF related BAF chromatin remodeling complex subunit ATPase 2)
- Smad9 (SMAD family member 9)
- Brpf1 (bromodomain and PHD finger containing, 1)
- Stat1 (signal transducer and activator of transcription 1)
- Tbp (TATA box binding protein)
- Kcnh2 (potassium voltage-gated channel, subfamily H (eag-related), member 2)
- Sall1 (spalt like transcription factor 1)
- Ino80b (INO80 complex subunit B)
- Foxj2 (forkhead box J2)
- Trerf1 (transcriptional regulating factor 1)
- Pcbd2 (pterin 4 alpha carbinolamine dehydratase/dimerization cofactor of hepatocyte nuclear factor 1 alpha (TCF1) 2)
- Thra (thyroid hormone receptor alpha)

Genes annotated directly: involved in, ISS; IEA; ISO (48):
Aire, Atf7ip, Atoh8, Bcl10, Bmp7, Brca1, Cdk5rap2, Chd8, Chek2, Cramp1, Crlf3, Dnajc2, Elf2, Esr1, F2r, Fank1, Hif1a, Jmjd6, Kdm8, Kmt2e, Lyl1, Mad2l2, Map3k12, Mdfic, Mecom,
Med16, Nfkb1, Npm1, Nr1i2, Nr2f2, Phf8, Pithd1, Ppard, Rai1, Rfx6, Rnf14, Runx3, Spin1, Tal1, Tasp1, Tgfbr1, Wac, Wnt11, Xpc, Ywhah, Zbtb48, Zfp281, Zxdc

Genes annotated directly: involved in, IEA (113):
- Rwdd1 (RWD domain containing 1)
- Per2 (period circadian clock 2)
- Ube2l3 (ubiquitin-conjugating enzyme E2L 3)
- Rxrb (retinoid X receptor beta)
- Jade1 (jade family PHD finger 1)
- Zfp341 (zinc finger protein 341)
- Rere (arginine glutamic acid dipeptide (RE) repeats)
- Nfix (nuclear factor I/X)
- Rbpms (RNA binding protein gene with multiple splicing)
- Atn1 (atrophin 1)
- Dazap2 (DAZ associated protein 2)
- Birc2 (baculoviral IAP repeat-containing 2)
- Fus (fused in sarcoma)
- Tle3 (transducin-like enhancer of split 3)
- Bud31 (BUD31 homolog)
- Nrbf2 (nuclear receptor binding factor 2)
- Mycbp (MYC binding protein)
- Trim31 (tripartite motif-containing 31)
- Rrp1 (ribosomal RNA processing 1)
- Nr3c1 (nuclear receptor subfamily 3, group C, member 1)
- Qki (quaking, KH domain containing RNA binding)
- Mga (MAX gene associated)
- 4930522L14Rik (RIKEN cDNA 4930522L14 gene)
- Trim13 (tripartite motif-containing 13)
- Zfp871 (zinc finger protein 871)
- Trim27 (tripartite motif-containing 27)
- Supt3 (SPT3, SAGA and STAGA complex component)
- Trim52 (tripartite motif-containing 52)
- Rap2c (RAP2C, member of RAS oncogene family)
- Wwc1 (WW, C2 and coiled-coil domain containing 1)
- Prkcb (protein kinase C, beta)
- Mms19 (MMS19 cytosolic iron-sulfur assembly component)
- Ccdc124 (coiled-coil domain containing 124)
- Tbx19 (T-box 19)
- Epas1 (endothelial PAS domain protein 1)
- Zfp410 (zinc finger protein 410)
- Trim15 (tripartite motif-containing 15)
- Pdlim1 (PDZ and LIM domain 1 (elfin))
- Trim12c (tripartite motif-containing 12C)
- Vezf1 (vascular endothelial zinc finger 1)
- Mid2 (midline 2)
- E2f5 (E2F transcription factor 5)
- Arid5b (AT-rich interaction domain 5B)
- Ing4 (inhibitor of growth family, member 4)
- Tacc1 (transforming, acidic coiled-coil containing protein 1)
- Brd7 (bromodomain containing 7)
- Trim38 (tripartite motif-containing 38)
- Cnot6 (CCR4-NOT transcription complex, subunit 6)
- Tbx6 (T-box 6)
- Arglu1 (arginine and glutamate rich 1)
- Wdr77 (WD repeat domain 77)
- Tbx22 (T-box 22)
- Trim5 (tripartite motif-containing 5)
- Pml (promyelocytic leukemia)
- Ccar1 (cell division cycle and apoptosis regulator 1)
- Gpbp1 (GC-rich promoter binding protein 1)
- Churc1 (churchill domain containing 1)
- Trim14 (tripartite motif-containing 14)
- Hcfc2 (host cell factor C2)
- Ptchd1 (patched domain containing 1)
- Trim25 (tripartite motif-containing 25)
- Tada2a (transcriptional adaptor 2A)
- Trim62 (tripartite motif-containing 62)
- Jmy (junction-mediating and regulatory protein)
- Arl2bp (ADP-ribosylation factor-like 2 binding protein)
- Tbx10 (T-box 10)
- Acss2 (acyl-CoA synthetase short-chain family member 2)
- Pmf1 (polyamine-modulated factor 1)
- Gpbp1l1 (GC-rich promoter binding protein 1-like 1)
- 5430402P08Rik (RIKEN cDNA 5430402P08 gene)
- Trim30c (tripartite motif-containing 30C)
- Rbm39 (RNA binding motif protein 39)
- Hsf5 (heat shock transcription factor family member 5)
- Mak (male germ cell-associated kinase)
- Tfap2b (transcription factor AP-2 beta)
- Ncoa4 (nuclear receptor coactivator 4)
- Tbx15 (T-box 15)
- Pou2af2 (POU domain, class 2, associating factor 2)
- Usp21 (ubiquitin specific peptidase 21)
- Tdrd3 (tudor domain containing 3)
- Tbr1 (T-box brain transcription factor 1)
- T (brachyury, T-box transcription factor T)
- Trim8 (tripartite motif-containing 8)
- Dcc (DCC netrin 1 receptor)
- Trim37 (tripartite motif-containing 37)
- Ctbp1 (C-terminal binding protein 1)
- Nfic (nuclear factor I/C)
- Ankrd1 (ankyrin repeat domain 1)
- Naca (nascent polypeptide-associated complex alpha polypeptide)
- Tbx4 (T-box 4)
- Phf2 (PHD finger protein 2)
- Zbtb49 (zinc finger and BTB domain containing 49)
- Trim32 (tripartite motif-containing 32)
- Cdca4 (cell division cycle associated 4)
- Lpin1 (lipin 1)
- Mtdh (metadherin)
- Tbx2 (T-box 2)
- Pou2af3 (POU class 2 homeobox associating factor 3)
- Pkn1 (protein kinase N1)
- Cnot9 (CCR4-NOT transcription complex, subunit 9)
- Tbx18 (T-box18)
- Nupr1 (nuclear protein transcription regulator 1)
- Nup98 (nucleoporin 98)
- Trim30d (tripartite motif-containing 30D)
- Actn1 (actinin, alpha 1)
- Actn2 (actinin alpha 2)
- Gm5141 (predicted gene 5141)
- Hmbox1 (homeobox containing 1)
- Trim30a (tripartite motif-containing 30A)
- Trim21 (tripartite motif-containing 21)
- Cd274 (CD274 antigen)
- Cpap (centrosome assembly and centriole elongation protein)
- Edf1 (endothelial differentiation-related factor 1)

Genes annotated directly: involved in, IBA; IEA; ISO (8):
- Afap1l2 (actin filament associated protein 1-like 2)
- Ankrd49 (ankyrin repeat domain 49)
- Bicra (BRD4 interacting chromatin remodeling complex associated protein)
- Cxxc1 (CXXC finger protein 1)
- Dyrk1b (dual-specificity tyrosine phosphorylation regulated kinase 1b)
- Med30 (mediator complex subunit 30)
- Ndp (Norrie disease (pseudoglioma) (human))
- Smarcc1 (SWI/SNF related BAF chromatin remodeling complex subunit C1)

Genes annotated directly: involved in, IEA; ISO (90):
- Actr8 (ARP8 actin-related protein 8)
- Acvr1 (activin A receptor, type 1)
- Apoe (apolipoprotein E)
- Bambi (BMP and activin membrane-bound inhibitor)
- Bcl3 (B cell leukemia/lymphoma 3)
- Bmp10 (bone morphogenetic protein 10)
- Bmp2 (bone morphogenetic protein 2)
- Brca2 (breast cancer 2, early onset)
- Calcoco1 (calcium binding and coiled coil domain 1)
- Cd38 (CD38 antigen)
- Col1a1 (collagen, type I, alpha 1)
- Ctcf (CCCTC-binding factor)
- Ctcfl (CCCTC-binding factor like)
- Deaf1 (DEAF1, transcription factor)
- Dtx3l (deltex 3-like, E3 ubiquitin ligase)
- Dvl3 (dishevelled segment polarity protein 3)
- Egf (epidermal growth factor)
- Elf1 (E74 like ETS transcription factor 1)
- Epo (erythropoietin)
- Fli1 (Fli1 proto-oncogene, ETS transcription factor)
- Fos (Fos proto-oncogene, AP-1 transcription factor subunit)
- Foxe1 (forkhead box E1)
- Foxf1 (forkhead box F1)
- Foxf2 (forkhead box F2)
- Fzd1 (frizzled class receptor 1)
- Fzd2 (frizzled class receptor 2)
- Fzd4 (frizzled class receptor 4)
- Gdf6 (growth differentiation factor 6)
- Gdf7 (growth differentiation factor 7)
- Has3 (hyaluronan synthase 3)
- Hmgb2 (high mobility group box 2)
- Hoxc13 (homeobox C13)
- Igf1 (insulin-like growth factor 1)
- Il10 (interleukin 10)
- Il1b (interleukin 1 beta)
- Ilf3 (interleukin enhancer binding factor 3)
- Ilk (integrin linked kinase)
- Ino80 (INO80 complex subunit)
- Ino80c (INO80 complex subunit C)
- Ino80d (INO80 complex subunit D)
- Kdm3a (lysine (K)-specific demethylase 3A)
- Kdm5a (lysine demethylase 5A)
- Lrp5 (low density lipoprotein receptor-related protein 5)
- Maml1 (mastermind like transcriptional coactivator 1)
- Map2k1 (mitogen-activated protein kinase kinase 1)
- Map2k3 (mitogen-activated protein kinase kinase 3)
- Map3k5 (mitogen-activated protein kinase kinase kinase 5)
- Maz (MYC-associated zinc finger protein (purine-binding transcription factor))
- Med1 (mediator complex subunit 1)
- Med12 (mediator complex subunit 12)
- Med13 (mediator complex subunit 13)
- Med14 (mediator complex subunit 14)
- Med17 (mediator complex subunit 17)
- Med24 (mediator complex subunit 24)
- Med4 (mediator complex subunit 4)
- Mrpl12 (mitochondrial ribosomal protein L12)
- Mstn (myostatin)
- Mt3 (metallothionein 3)
- Myb (Myb proto-oncogene, transcription factor)
- Nfrkb (nuclear factor related to kappa B binding protein)
- Niban2 (niban apoptosis regulator 2)
- Nif3l1 (Ngg1 interacting factor 3-like 1 (S. pombe))
- Npat (nuclear protein in the AT region)
- Nup62 (nucleoporin 62)
- Parp9 (poly (ADP-ribose) polymerase family, member 9)
- Phb1 (prohibitin 1)
- Ppm1a (protein phosphatase 1A, magnesium dependent, alpha isoform)
- Psen1 (presenilin 1)
- Rara (retinoic acid receptor, alpha)
- Rest (RE1-silencing transcription factor)
- Rnf10 (ring finger protein 10)
- Rnf20 (ring finger protein 20)
- Rsf1 (remodeling and spacing factor 1)
- Sfrp1 (secreted frizzled-related protein 1)
- Shc1 (src homology 2 domain-containing transforming protein C1)
- Skap1 (src family associated phosphoprotein 1)
- Smarca4 (SWI/SNF related, matrix associated, actin dependent regulator of chromatin, subfamily a, member 4)
- Snx5 (sorting nexin 5)
- Sost (sclerostin)
- Sp3 (trans-acting transcription factor 3)
- Spp1 (secreted phosphoprotein 1)
- Tbl1xr1 (Tbl1x/y related 1)
- Tcf4 (transcription factor 4)
- Tead2 (TEA domain family member 2)
- Tfpt (TCF3 (E2A) fusion partner)
- Tgfb1i1 (transforming growth factor beta 1 induced transcript 1)
- Thrap3 (thyroid hormone receptor associated protein 3)
- Tnni2 (troponin I, skeletal, fast 2)
- Trp63 (transformation related protein 63)
- Yy1 (YY1 transcription factor)

Genes annotated directly: involved in, ISO; IEA (11):
- Ar (androgen receptor)
- Bmp15 (bone morphogenetic protein 15)
- Cdx2 (caudal type homeobox 2)
- Fev (FEV transcription factor, ETS family member)
- Jak2 (Janus kinase 2)
- Jun (Jun proto-oncogene, AP-1 transcription factor subunit)
- Kars1 (lysyl-tRNA synthetase 1)
- Nfia (nuclear factor I/A)
- Nfib (nuclear factor I/B)
- Pias1 (protein inhibitor of activated STAT 1)
- Sox2 (SRY (sex determining region Y)-box 2)

Genes annotated directly: involved in, IBA; ISO (5):
Rps6ka1 Setd7 Smarcc2 Edrf1 Ino80e

Genes annotated directly: involved in, IBA (8):
Wbp2, Wbp2nl, Msantd1, Bicral, Myrfl, Arid1b, Dyrk1a, Kmt2b

Genes annotated directly: involved in, ISS; ISO (24):
- Prdm10 (PR domain containing 10)
- Creb5 (cAMP responsive element binding protein 5)
- Cep290 (centrosomal protein 290)
- Kat6b (K(lysine) acetyltransferase 6B)
- Map2k7 (mitogen-activated protein kinase kinase 7)
- Tesc (tescalcin)
- Prdm11 (PR domain containing 11)
- Pdgfb (platelet derived growth factor subunit B)
- Kat6a (K(lysine) acetyltransferase 6A)
- Zfp711 (zinc finger protein 711)
- Qrich1 (glutamine-rich 1)
- Nsd1 (nuclear receptor-binding SET-domain protein 1)
- Hhex (hematopoietically expressed homeobox)
- Smarca1 (SNF2 related chromatin remodeling ATPase 1)
- Rnf4 (ring finger protein 4)
- Brd4 (bromodomain containing 4)
- Ss18l1 (SS18, nBAF chromatin remodeling complex subunit like 1)
- Esr2 (estrogen receptor 2 (beta))
- Ets1 (Ets proto-oncogene 1, transcription factor)
- Nsd3 (nuclear receptor binding SET domain protein 3)
- Phf5a (PHD finger protein 5A)
- Hmga1 (high mobility group AT-hook 1)
- Prmt2 (protein arginine N-methyltransferase 2)
- Rnf187 (ring finger protein 187)

Genes annotated directly: involved in, ISS (5):
- Arap1 (ArfGAP with RhoGAP domain, ankyrin repeat and PH domain 1)
- Zxdb (zinc finger, X-linked, duplicated B)
- Zkscan3 (zinc finger with KRAB and SCAN domains 3)
- Setd3 (SET domain containing 3)
- Nme2 (NME/NM23 nucleoside diphosphate kinase 2)

Genes annotated directly: involved in, ISS; IBA; IEA; ISO (8):
- Gpatch3 (G patch domain containing 3)
- Ilf2 (interleukin enhancer binding factor 2)
- Mllt11 (myeloid/lymphoid or mixed-lineage leukemia; translocated to, 11)
- Mllt3 (myeloid/lymphoid or mixed-lineage leukemia; translocated to, 3)
- Trip4 (thyroid hormone receptor interactor 4)
- Trp53inp1 (transformation related protein 53 inducible nuclear protein 1)
- Trp53inp2 (transformation related protein 53 inducible nuclear protein 2)
- Usp16 (ubiquitin specific peptidase 16)

Shown not to apply (1):
- Zic5 (zinc finger protein of the cerebellum 5): involved in, IDA PMID:15465018

Complexes and other annotated entities (11):
- CLOCK-BMAL1 transcription complex: involved in, IDA PMID:22653727
- CLOCK-BMAL2 transcription complex: involved in, IDA PMID:25961797
- MBD2/NuRD nucleosome remodeling and deacetylase complex: involved in, NAS PMID:19927129
- MBD3/NuRD nucleosome remodeling and deacetylase complex: involved in, NAS PMID:19927129
- MSL histone acetyltransferase complex: involved in, IMP PMID:24842875
- Myc-Max transcriptional activator complex: involved in, IDA PMID:20434984
- NSL histone acetyltransferase complex: involved in, NAS PMID:24842875
- NuA4 histone acetyltransferase complex: involved in, NAS PMID:27153538
- SAGA complex, KAT2A variant: involved in, NAS PMID:18206972
- SAGA complex, KAT2B variant: involved in, NAS PMID:18206972
- TFTC histone acetylation complex: involved in, NAS PMID:18206972

GO term: positive regulation of DNA-templated transcription
Any process that activates or increases the frequency, rate or extent of cellular DNA-templated transcription.
Identifier: GO:0045893
Synonyms: positive regulation of cellular transcription, DNA-dependent; positive regulation of transcription, DNA-dependent; positive regulation of transcription, DNA-templated; up regulation of transcription, DNA-dependent; up-regulation of transcription, DNA-dependent; upregulation of transcription, DNA-dependent
Parent terms: is a regulation of DNA-templated transcription; is a positive regulation of RNA biosynthetic process
Regulates: positively regulates DNA-templated transcription
Child terms with annotated genes: positive regulation of DNA-templated transcription, elongation (65); positive regulation of mating-type specific transcription, DNA-templated (1); positive regulation of transcription by RNA polymerase I (35); positive regulation of transcription by RNA polymerase II (1350); positive regulation of transcription by RNA polymerase III (22); carbon catabolite activation of transcription (2); positive regulation of termination of DNA-templated transcription (5); positive regulation of transcription by transcription factor localization (1); positive regulation of piRNA transcription (1); positive regulation of miRNA transcription (58); positive regulation of mitochondrial transcription (3); positive regulation of DNA-templated transcription initiation (77)
